Organism: Mus musculus
Source: Gene Ontology annotations
Aspect: molecular function
Evidence codes: EXP inferred from experiment; IBA biological aspect of ancestor; IDA direct assay; IEA electronic annotation; IGI genetic interaction; ISO sequence orthology; TAS traceable author statement

Genes annotated directly (6):
- Cyb5a (cytochrome b5 type A (microsomal)): enables, TAS PMID:11062064
- Fads2 (fatty acid desaturase 2): enables, IDA PMID:9867867
- Scd1 (stearoyl-Coenzyme A desaturase 1): enables, EXP PMID:10899171; EXP PMID:11500518; EXP PMID:11533264; EXP PMID:16275639; 6 more
- Scd2 (stearoyl-Coenzyme A desaturase 2): enables, IDA PMID:16443825; IGI with SGD:S000003023 PMID:16443825; IEA; IBA; 1 more
- Scd3 (stearoyl-coenzyme A desaturase 3): enables, ISO
- Scd4 (stearoyl-coenzyme A desaturase 4): enables, IDA PMID:12815040; IDA PMID:16443825; IGI with SGD:S000003023 PMID:16443825; IEA; 2 more

Shown not to apply (1):
- Scd3 : enables, IDA PMID:16443825; IGI with SGD:S000003023 PMID:16443825

GO term: stearoyl-CoA 9-desaturase activity
Catalysis of the reaction: 2 Fe(II)-[cytochrome b5] + 2 H+ + O2 + octadecanoyl-CoA = (9Z)-octadecenoyl-CoA + 2 Fe(III)-[cytochrome b5] + 2 H2O.
Identifier: GO:0004768
Parent terms: is a acyl-CoA desaturase activity
